cif-1
Caenorhabditis elegans, WormEnrichr library PPI Hubs BioGRID 2018

Set type: interaction partners of the named gene

Genes (13):
- apy-1 (Apyrase apy-1)
- cpr-5 (Cathepsin B-like cysteine proteinase 5)
- csn-1 (COP9 signalosome complex subunit 1)
- csn-2 (COP9 signalosome complex subunit 2)
- csn-4 (COP9 signalosome complex subunit 4)
- csn-5 (COP9 signalosome complex subunit 5)
- cul-3 (Cullin family profile domain-containing protein;Cullin neddylation domain-containing protein;Cullin-3)
- egl-21 (Carboxypeptidase E)
- eif-3.F (Eukaryotic translation initiation factor 3 subunit F)
- npp-4 (Nucleoporin p58/p45)
- pccb-1 (Propionyl-CoA carboxylase beta chain, mitochondrial)
- rnr-2 (Ribonucleoside-diphosphate reductase small chain)
- tcc-1 (Ribosome-binding protein 1)
